Organism: Drosophila melanogaster
Source: FlyEnrichr library GO Biological Process GeneRIF
Set type: genes linked to the term through PubMed papers that mention both

Genes (16):
- 192347
- CycG (Cyclin G)
- eIF1A (eukaryotic translation initiation factor 1A)
- grk (gurken)
- Hus1-like (Hus1-like)
- Kdm4A (Lysine demethylase 4A)
- lok (loki)
- Mcm10 (Minichromosome maintenance 10)
- mei-41 (meiotic 41)
- nopo (no poles)
- p53 (p53)
- PolH (DNA polymerase eta)
- Slbp (Stem-loop binding protein)
- spn-B (spindle B)
- Su(var)205 (Suppressor of variegation 205)
- tefu (telomere fusion)

Set: regulation of DNA damage checkpoint (GO:2000001)
